Structure: interneuron
Species: Caenorhabditis elegans
Database: Alliance of Genome Resources curated wild-type expression
Identifier: WBbt:0005113
Parent terms: is a neuron
Child terms with annotated genes: MI neuron (38); pharyngeal interneuron (120); AVL (39); AVG (59); AVF (36); RIH (42); RID (58); PVY (3); PVX (5); PVV (4); PVT (138); PVR (47); PGA (1); PDC (5); DVF (1); DVE (1); DVC (56); DVB (53); DVA (80); RIS (54); RIR (24); SIB (47); SIA (60); SAB (55); SAA (44); AIY (126); RIB (46); AIZ (47); ADA (42); AIA (50); AIB (50); AIM (62); AIN (47); AVH (40); AVJ (46); AVK (53); BDU (65); PVD (108); PVP (40); RIA (48); RIC (55); RIF (46); RIG (51); RIP (26); RIV (50); SDQ (69); URB (41); URX (83); PVQ (93); command interneuron (162); EF neuron (4); PVU (1); PVS (1); LUA (40); PVN (31); PVW (40); MCM (2)
Further genes annotated only to more specific terms: 720

Genes expressed here (32):
- twk-32 (Fibronectin type-III domain-containing protein): (Nematoda Life Stage, in situ reporter) PMID:11301195
- trp-1 (Transient receptor ion channel domain-containing protein;Transient-receptor-potential-like protein): (Nematoda Life Stage, in situ reporter) PMID:9334401
- lnp-1 (Endoplasmic reticulum junction formation protein lunapark;Endoplasmic reticulum junction formation protein lunapark-1): (Nematoda Life Stage, in situ reporter) PMID:18279315
- dpy-23 (AP-2 complex subunit mu): (Nematoda Life Stage, in situ reporter) PMID:25788288
- glb-33 (G-protein coupled receptors family 1 profile domain-containing protein): (Nematoda Life Stage, in situ reporter) PMID:25666609
- drn-1 (GTP-binding protein drn-1): (Nematoda Life Stage, in situ reporter) PMID:22897658
- sra-10 (Serpentine receptor class alpha-10): (Nematoda Life Stage, in situ reporter) PMID:7585938
- twk-29 (Potassium channel domain-containing protein): (Nematoda Life Stage, in situ reporter) PMID:11301195
- glr-1 (Glutamate receptor 1): (Nematoda Life Stage, in situ reporter) PMID:10571229
- nape-1 (N-acyl-phosphatidylethanolamine-hydrolyzing phospholipase D 1): (Nematoda Life Stage, in situ reporter) PMID:21562563
- dyn-1 (Dynamin): (Nematoda Life Stage, in situ reporter) PMID:9294229
- ser-1 (G-protein coupled receptors family 1 profile domain-containing protein): (Nematoda Life Stage, in situ reporter) PMID:15654117
- cnb-1 (EF-hand domain-containing protein;Protein phosphatase 2B regulatory subunit cnb-1): (Nematoda Life Stage, in situ reporter) PMID:21611156
- twk-16 (Potassium channel domain-containing protein): (Nematoda Life Stage, in situ reporter) PMID:11301195
- apl-1 (Amyloid-beta-like protein): (Nematoda Life Stage, in situ reporter) PMID:20862215
- cle-1 (Collagen alpha-1(XVIII) chain;Endostatin domain-containing protein;Fibronectin type-III domain-containing protein): (Nematoda Life Stage, in situ reporter) PMID:11257122
- shl-1 (BTB domain-containing protein): (Nematoda Life Stage, in situ reporter) PMID:16899454
- ten-1 (EGF-like domain-containing protein;Teneurin-1;Tox-GHH domain-containing protein): (Nematoda Life Stage, in situ reporter) PMID:15936327
- egl-36 (Potassium voltage-gated channel protein egl-36): (Nematoda Life Stage, in situ reporter) PMID:9247272
- rhgf-1 (Guanine nucleotide exchange factor): (Nematoda Life Stage, in situ reporter) PMID:14657363
- acr-23 (Acetylcholine receptor monepantel-1;Betaine receptor acr-23): (Nematoda Life Stage, in situ reporter) PMID:24212673
- str-125 (Serpentine receptor class r-10): (Nematoda Life Stage, in situ reporter) PMID:29293491
- nhr-66 (Nuclear hormone receptor family member nhr-66): (Nematoda Life Stage, expression assay) PMID:33259792
- nmgp-1 (Neuronal Membrane GlycoProtein): (adult hermaphrodite Ce, in situ reporter) PMID:34816431
- ptr-25 (SSD domain-containing protein): (Nematoda Life Stage, in situ reporter) PMID:11335932
- gpa-12 (Guanine nucleotide-binding protein alpha-12 subunit): (Nematoda Life Stage, in situ reporter) PMID:14657363
- unc-58 (Potassium channel domain-containing protein;Uncoordinated protein 58): (Nematoda Life Stage, in situ reporter) PMID:11301195
- itsn-1 (Intersectin-1;SH3 domain-containing protein): (Nematoda Life Stage, in situ reporter) PMID:18298590
- shk-1 (Potassium voltage-gated channel protein shk-1): (Nematoda Life Stage, in situ reporter) PMID:16899454; (Nematoda Life Stage, in situ reporter) PMID:21611156
- ckr-1 (G-protein coupled receptors family 1 profile domain-containing protein): (Nematoda Life Stage, in situ reporter) PMID:34766905
- grk-2 (G protein-coupled receptor kinase 2): (Nematoda Life Stage, immunohistochemistry) PMID:15157420
- rib-1 (Exostosin-1 homolog): (Nematoda Life Stage, in situ reporter) PMID:28068429
